Pappenheimer bodies
Homo sapiens, Human Phenotype Ontology gene annotations

A type of erythrocyte inclusion characterized by basophilic stippling of erythrocytes, that is, by numerous very small coarse or fine blue granules within the cytoplasm with the additional stipulation that the stippled particles are due to iron granules (demonstrable by the Prussian blue stain).

Identifier: HP:0020081
Parent terms: is a Erythrocyte inclusion bodies

Genes with this phenotype in their diseases (2):
- ABCB7 (ATP binding cassette subfamily B member 7): X-linked sideroblastic anemia with ataxia (OMIM:301310, 3/3); X-linked sideroblastic anemia and spinocerebellar ataxia (ORPHA:2802, occasional)
- PUS1 (pseudouridine synthase 1): myopathy, lactic acidosis, and sideroblastic anemia 1 (OMIM:600462)
